Phenotype: decreased susceptibility to Herpesvirales infection
Species: Mus musculus
Database: Mouse Genome Informatics, Mammalian Phenotype annotations of single-gene genotypes
Description: decrease in the likelihood that an organism will develop ill effects from infection with a Herpesvirales virus or from components of or toxins produced by a Herpesvirales virus
Identifier: MP:0020917
Synonyms: resistance to Herpesvirales viral infection
Parent terms: is a decreased susceptibility to viral infection; is a abnormal susceptibility to Herpesvirales infection
Child terms with annotated genes: decreased susceptibility to Herpesvirales infection induced morbidity/mortality (9)

Genes whose perturbation gives this phenotype (18):
- Ccdc50 (coiled-coil domain containing 50): Ccdc50<em2Gpt>/Ccdc50<em2Gpt> PMID:34453126
- Cd200r1 (CD200 receptor 1): Cd200r1<tm1Eakj>/Cd200r1<tm1Eakj> PMID:23082204
- Klra8 (killer cell lectin-like receptor, subfamily A, member 8): Klra8<Cmv1-r>/Klra8<Cmv1-r> PMID:11326273; Klra8<Cmv1-del>/Klra8<Cmv1-r> PMID:11326273
- Ube2s (ubiquitin-conjugating enzyme E2S): Ube2s<tm1.1Smoc>/Ube2s<tm1.1Smoc> PMID:32814047
- Jchain (immunoglobulin joining chain): Jchain<tm1Jse>/Jchain<tm1Jse> PMID:10814580
- Otud1 (OTU domain containing 1): Otud1<em2Gpt>/Otud1<em2Gpt> PMID:32075857
- Lgals8 (lectin, galactose binding, soluble 8): Lgals8<tm1(KOMP)Vlcg>/Lgals8<tm1(KOMP)Vlcg> PMID:27066737
- Khsrp (KH-type splicing regulatory protein): Khsrp<tm1.1Cyc>/Khsrp<tm1.1Cyc> PMID:21690298
- Klrk1 (killer cell lectin-like receptor subfamily K, member 1): Klrk1<tm1.1Bpol>/Klrk1<tm1.1Bpol> PMID:19631564; Klrk1<tm2.1Bpol>/Klrk1<tm2.1Bpol> PMID:21898152
- Otud6a (OTU domain containing 6A): Otud6a<em1Smoc>/Otud6a<em1Smoc> PMID:37632103
- Trim7 (tripartite motif-containing 7): Trim7<em1Jiew>/Trim7<em1Jiew> PMID:32126128
- Tnfrsf14 (tumor necrosis factor receptor superfamily, member 14 (herpesvirus entry mediator)): Tnfrsf14<tm1Kro>/Tnfrsf14<tm1Kro> PMID:28114589
- Usp49 (ubiquitin specific peptidase 49): Usp49<em1Gpt>/Usp49<em1Gpt> PMID:30943264
- Ncr1 (natural cytotoxicity triggering receptor 1): Ncr1<noe>/Ncr1<noe> PMID:22267813
- Spp1 (secreted phosphoprotein 1): Spp1<tm1Rit>/Spp1<tm1Rit> PMID:10657301
- Tlr2 (toll-like receptor 2): Tlr2<tm1Aki>/Tlr2<tm1Aki> PMID:14739339
- Stat6 (signal transducer and activator of transcription 6): Stat6<tm1Gru>/Stat6<tm1Gru> PMID:12441072
- Tnfrsf10b (tumor necrosis factor receptor superfamily, member 10b): Tnfrsf10b<tm1Wnt>/Tnfrsf10b<tm1Wnt> PMID:15589175
